Set: internal hemorrhage
Species: Homo sapiens
Database: Harmonizome dataset GWASdb SNP-Phenotype Associations
Description: The presence of hemorrhage within the body. (Human Phenotype Ontology, HP_0011029)
Link: http://jjwanglab.org/gwasdb/gwasdb2/gwasdb2/go_trait/HP:0011029
Set type: phenotype
Association: gene-phenotype associations by manual GWAS curation
Measurement: genetic association by data aggregation from genome-wide association and other genetic association studies

Genes (7):
SLC39A11 ST6GALNAC3 TBC1D9 WWOX MGAT5B NPAS3 DPYSL2
